spindle pole body anchor activity
Aspergillus nidulans FGSC A4, Gene Ontology annotations

The binding activity of a protein that brings together the spindle pole body and one or more other molecules, permitting them to function in a coordinated way.

Identifier: GO:0140475
Parent terms: is a cytoskeletal adaptor activity
Child terms with annotated genes: spindle pole body-nuclear membrane anchor activity (1)
Aspect: molecular function
Evidence codes: IBA biological aspect of ancestor

Genes annotated directly (1):
- ANIA_10225 (uncharacterized protein): enables, IBA

Further genes annotated to more specific terms (1):
- ANIA_04417 (protein ndc1)
